# NOTCH1 (notch receptor 1) (part 4 of 4)

Organism: Homo sapiens
Source: TFLink, small- and large-scale evidence

Targets, continued:
ZNF473, SRPX, LUC7L3, TMEM185A, CETN3, NDUFAF1, FRA10AC1, NAA35, TSPEAR, FRAT1, STIM2, IFI16, FKBP15, TK1, ZSWIM3, CFAP53, FHIP1A, NAT9, CKLF-CMTM1, MTRF1L, ELF3, ABHD14A-ACY1, TTC21B, PIP5KL1, IRGQ,
ZMAT5, EXOSC7, GIMAP1-GIMAP5, AXIN2, STX7, R3HDM4, OTX1, ACO1, RUVBL2, SLC26A11, ZNF251, NINL, SYT11, ZDHHC21, BNIP5, SPPL2A, TMEM223, PRPS2, HTR7, HES5, RIPK4, ACSF3, RPS26, TMEM177, PDHB,
ACP2, MZT2A, ERGIC3, CLIC4, GOSR1, RASA4, POLN, NCKAP1, AOPEP, CIB1, TMEM39A, ACTA2, ZC3HAV1, CCDC22, LRRC8D, SERHL2, RAG2, VNN2, LRWD1, PDS5A, DECR1, LYSMD1, EPHB1, STMN1, ACTR3B,
DMTN, MYL12B, NCAM1, GMFB, NAA15, FSD1L, FSD1, DALRD3, MBD1, MRPL39, OSGIN2, MED18, WDR90, MYO9A, ZNF568, ACKR2, MCUR1, C22orf39, SLCO4C1, ABCD4, PPHLN1, NKAPD1, COG5, MBTPS1, MCM2,
PHF20, GPT, RPL19, ASPHD2, DXO, SMYD3, MXD1, KIAA1671, FBXL16, RPL3, STRADA, ELP4, C16orf95, TAS1R3, XIAP, CFAP100, RBMS3, PGM5, CWC22, C18orf21, UBAP2, MAPK14, P4HA2, ZSCAN32, H3-3A,
PDCD7, PHACTR2, CLNS1A, POLR2H, REEP6, PDE12, UBE2W, P2RX5, AHDC1, MCU, CCDC43, PSIP1, PJVK, SGSM2, PFKFB1, TMPRSS12, MTRFR, EFNA5, LANCL2, CDC73, ZNF329, NBEAL2, ABCB5, ATP6V1B2, ALG6,
PLCL1, FXYD1, PALD1, PNN, CLASP1, MARS1, TMEM151B, LDLRAD4, PGBD1, PLA2G2F, BCHE, MBTPS2, PRIMPOL, RIBC2, ZMAT2, SHLD3, HERPUD2, FANCB, THSD8, MGA, RBM41, PCBD2, FAM181B, DSCC1, VCAM1,
SUPT7L, E2F4, ZNF286B, ZCCHC8, KIF16B, LSM6, ABHD17B, LGALS9, MIER1, METTL5, SIX1, BMAL1, ACAT1, ACBD7, SHMT1, HECA, TMC6, WIZ, ARMC1, TIPIN, AGK, PRELID1, CYP2E1, VNN3P, LARP1,
RIOK2, GABARAPL2, H2AC6, LACTB, ZNF621, ACADSB, PHETA1, EWSR1, CDS1, MACC1, DNAJB12, LNPEP, SKA2, PPIP5K2, CENPQ, BTLA, NUDT4, LCP2, MKRN2, H2BC9, RAPGEF6, DPH7, ANKRD36, FPGT, RBFOX3,
BIRC5, FOXS1, ATP5MG, C10orf143, ITGB1BP2, PPIE, PCED1A, ZNF93, PDHA1, UNKL, BPHL, PSMA5, NDOR1, TMEM272, QTRT1, MAP3K10, GSPT2, PACRG, PIERCE1, HYLS1, SP2, CMTM7, ZFYVE1, PHACTR3, ERAP2,
PPP1CB, CHD7, PUM2, AUP1, OGFOD2, ASGR1, ST20, FGFR2, ZNF217, NFX1, PERP, ZNF511-PRAP1, CD3D, TRGV1, DHRS9, HSCB, RPP30, KSR1, WDR76, NDUFAF8, ATRNL1, TSNAX, TRIM65, SLC10A3, CALM2,
CYBRD1, FUBP3, AQP5, ALAD, CROCC, TSPAN32, MTMR11, NCAPH2, GNL1, PER2, MYO1E, ALDH16A1, PDHA2, HNRNPAB, JAZF1, HAL, ZNF627, ATP8B3, VAPB, RAB3A, POLE2, RALGPS2, LENG1, SYT3, WDR70,
CDK9, PIK3CB, CPSF1, GSAP, CHSY1, NPHP1, DCLK2, SLC22A13, SGTA, ZNF197, RNF8, BTBD1, SCNM1, LRP12, ANKRD12, HDAC3, VGF, UPK2, ALG5, ZNF768, PAN3, ZFAND4, NIT1, FAM219B, NISCH,
PSMD2, LTBP1, MYLIP, IKBIP, LARP1B, DIS3, CBX8, ANKRD39, AFG2B, BORCS5, GPR162, IFRD1, ELP1, ARHGEF9, PIGX, ZNF316, PGRMC1, NR2C2, CTDNEP1, ZNF775, HSD17B6, PLK1, NAGA, FAM114A2, RNFT2,
BTN2A1, ZNF317, P4HA1, SHCBP1, MICALL2, KLK12, MAS1, KLRG2, SPNS1, THAP10, PCDH9, IVD, CYBC1, BRD3, PATL1, ADORA2B, GOLGA7, VIPR2, EEF1E1, USPL1, PAN2, FANCA, ASPM, E2F3, STIMATE-MUSTN1,
HYDIN, ORMDL2, MSANTD3, RHBDF1, RFX2, HMGA2, TVP23B, SURF4, RRAS, SLC7A6, NUMBL, SMIM15, NARS1, METTL22, COL18A1, MMS22L, ASPNAT, SELENOW, FN3K, GSK3A, PDX1, SH3RF2, PITPNM1, HAT1, XPO7,
CCT4, TMEM68, TMEM106A, DCXR, RAPH1, NUP85, ZNF653, HPF1, SCIN, ABCA3, CCDC167, TMEM237, FMR1, USP49, FRMPD4, PRMT6, GUF1, RFC4, ANKRD6, MIIP, VPS51, PAM16, ALDOC, ZNF83, CD58,
FGFRL1, PPP6R3, CHSY3, CYB561D1, OSBPL7, NME7, TGDS, TARBP2, NXF1, IFT54, SAV1, HIBCH, RBP5, MRPS27, NRAS, RBMXL1, ASZ1, GDPD2, CABP1, SDHAF1, IL17RA, SELPLG, RBL1, SMC1B, TTC27,
KCNB2, SMIM8, LGALS8, CDH15, SP5, LPIN2, TIGD3, SLC27A5, OPRL1, MAT2B, RAB34, MFN1, AKAP5, FYRD1, ST3GAL4, C8orf44, RPF1, ATP5MK, PRKAR1A, NEDD1, CTDP1, GCNT1, SUPT16H, RARB, PATJ,
CDK3, LARP6, CBLL1, CHMP5, CD48, ZNFX1, CKAP5, HLA-B, SLC4A8, SPDL1, IFT140, DIP2C, CDH2, CMSS1, EMG1, CPVL, TMEM220, CHUK, SAPCD2, AKAP12, TIGD6, FAM161B, C9orf85, CIT, MSL1,
FBXO44, MZT1, EXT2, E2F2, ZNF222, GZMA, KEAP1, RP2, SIAE, DSTYK, CITED2, RSPH4A, DEPDC1, ENOPH1, KPNA3, TMEM186, WDTC1, DIMT1, SLC25A11, MACO1, CLOCK, MAPK6, MINPP1, CALCRL, PKHD1,
FAM120A, CDK4, ZNF558, RASGRP3, IGKJ3, WTAP, RASEF, NHSL1, DHRS12, ZNF267, S100A16, CHIC2, PKIG, JUND, NDUFB7, TIMP2, SPOUT1, PPARD, PCNT, SREK1, STK32B, TMCO4, SLC6A6, STAG1, GNL3L,
TENT2, TAFA2, BRAF, HMCN1, FZD6, TMEM8B, PIK3CD, RIPOR3, ZNF324B, RBM22, UBQLN2, TRAF3IP3, LRRC9, MISFA, RNF214, PBX3, RSBN1L, LANCL1, ABHD14A, CDHR2, FN3KRP, BANP, KCNH3, BCL6, NHP2,
HARS1, PTPRQ, CCNB2, GSS, PSMD4, ALG10, ANKRD13C, RPL12, SUPT20H, ARMH1, MIS18BP1, KCNJ4, CYP2U1, INTS12, CWC15, OBSCN-AS1, CUL4B, ANKMY2, B3GALT6, ZNF345, H2AC11, LRGUK, H3C1, ZSWIM5, PRDM11,
PRCP, RASA1, MRPL43, IMMP1L, TRAPPC5, TRIM7, UBE2R2, ZNF362, URB1, PLRG1, LMAN2L, CYB5R3, TPR, TMPPE, MED31, P3H4, SOBP, GOPC, IDH3A, ZNF658, TSC22D3, PAK1IP1, ZNF277, BMF, ZNF761,
CCDC116, RWDD2B, ANLN, RBM7, AMMECR1L, POLR2B, AGTRAP, RARG, SF3A2, MAEA, SNX21, ZBP1, ZNF416, RPL31, PRPF38B, FYB1, RBM45, DYRK4, SEC31A, ZNF423, STIP1, FBXL6, NOL6, OR1L8, H2AC14,
TMEM161B, TMEM106C, SHLD2, LAMTOR3, CFAP97, PALS1, TMEM156, TARDBP, ZNF321P, AP2B1, NUBPL, STAP2, MPG, RDH8, MTMR14, PRR12, RPL29, SCHIP1, LRP8, STRN3, GALNT1, U2AF1L4, INPP4A, TRAPPC2B, MANEAL,
TAF8, C5orf22, ZNRF2, CUL5, MARCHF11, RNMT, PRRC2A, ARHGAP39, ARHGEF18, CABLES2, SLC25A6, LONP2, STX2, ENHO, SLC33A1, HERC5, PHOSPHO1, SPP1, EXOC3L1, AARSD1, CYB561, VMAC, ZNF544, MARCHF3, MXRA7,
METAP1D, MDH1B, PCDH19, TECR, PDE8A, RAPGEF1, TSTD1, TSPYL5, DPH2, VPS11, MRPS6, EXOSC1, UHRF2, SHD, C9orf40, ZNF724, PIH1D2, PRDM15, DBNDD2, INTS15, SLC27A6, GDF9, GPATCH2, IQCN, MAN1B1,
ATP1B3, CKB, NLRP11, TAF13, SFT2D2, SAYSD1, RGMB, CASK, PHOSPHO2, RYR1, SUCNR1, GNAL, CSTF2, SYNJ2, ETV6, RAD9B, PXT1, PFKL, PPFIA2, GRWD1, EIF2B4, PEX7, EXTL3, PM20D2, TRIM26,
HDAC7, ARPC4, VANGL2, IL36RN, ZNF793, SMIM10L2A, MPND, EFNB1, KRABD3, UBE2D1, GOLGA2, KCNK12, DUT, SVIP, RINT1, SYF2, SLAMF7, DORIP1, ZDHHC11, FCHO1, HMGN4, STRA6, RRP12, KCTD16, RNF207,
RALY, JAM3, RER1, GOT2, ELL, PRPF4, SEC23B, NOL10, SLC25A22, ARPP19, ZNF711, SYNJ2BP, MTM1, LGALS1, BCAT2, EPRS1, DNAI2, ATP5F1A, CD72, IFNLR1, ZKSCAN5, PTER, ADGRA2, TNIP2, TRIQK,
ETFDH, NRBP2, NONO, FEN1, SFT2D1, APH1B, VCPIP1, MRTFB, DPY19L1, FUZ, MTURN, MED27, AP3S1, LENG8, TMEM263, RAP1GAP, FUT8, PRMT2, USP31, GCFC2, MED12L, ZNF395, MAPK8IP1, ADA2, AMBRA1,
CFAP221, ZDHHC17, FAM133B, TAF10, NFKBIA, GNA15, CEMP1, MEDAG, SLC25A17, STEAP1, OCIAD2, NPPC, CRACR2A, DCBLD2, GNB4, CAPN10, RIC8A, YTHDF1, PHB2, PTGES3L, TEFM, RTF1, AKAP3, OVCA2, CCHCR1,
FAP, MED12, C1orf52, RAB5B, RAB22A, ETV5, PDE5A, SNU13, CSPP1, ZC4H2, CTR9, ABCC8, SEMA4F, FOCAD, KLF16, POGZ, TNRC6B, UTP15, AGPAT5, ZBTB18, PRSS23, CEBPA, PER1, TRAV16, PAGR1,
MEF2B, AFMID, KAT5, ZNF781, POLG, PLOD1, PCYT1A, PAPSS1, ZBTB44, TCF7L2, CAPZA2, MORN3, HYKK, PLXNB2, MSH2, CNIH3, GFUS, CEBPZ, ATP6V0A2, COPS5, C8orf82, SLC44A3, RUFY3, TSC22D1, RNF20,
SLC1A4, ZNF630, OSTC, ZNF34, HNRNPLL, TMPRSS7, ODC1, ANTKMT, CRYBG1, FASN, NUP133, MFF, RBM4, G6PD, RPL34, PRDX2, TYK2, C11orf71, TPRKB, LARS2, UBE3D, MRPL4, EIF2AK2, MBD5, ZNF454,
ALG14, TRAPPC12, SPSB2, POFUT3, TEX30, RSRP1, TINF2, SPINT2, CIMIP5, NEURL2, PIGL, TMEM229B, ANKS1A, PVALEF, TRAJ2, USP22, LIG4, CAMLG, LRRC8A, TNFAIP8, ALDH1A2, CHMP3, UBALD2, RNF213, GLB1L,
MDH1, PGAM5, FNDC3A, CHAC2, LRRFIP1, LEFTY2, ZNF587, ALG12, ARHGEF2, KAT6B, FARSA, STN1, CDYL, FBXW4, WARS2, POC1B-GALNT4, HTATSF1, CRELD1, CDK11A, DBP, AMT, PCP4L1, ESRRA, ZDHHC23, TTLL6,
WDR93, PCGF3, RPS18, RPS14, SHLD1, TSHR, USP7, ACO2, EID1, DEDD2, AFF1, SCN9A, ZNF786, IFT74, FOXRED2, RFC5, ATP1B1, SUSD4, STXBP3, SPAST, SYT8, ZBTB21, TBCEL, CCNT2, GPRIN1,
EPM2AIP1, PEX12, GBX1, TYW1B, PPP1R7, ALG2, CERS2, PPARA, DUSP23, VPS35, CARINH, JMJD7, TFEB, TMEM252, KRTCAP2, SLC20A1, ERMN, CEP97, LRRC45, LHFPL1, KICS2, GPBAR1, PPP2R5B, DACT3, AMER1,
DUSP22, CHD1L, VAV1, METTL25, EDF1, NSD3, GDI2, FLYWCH1, RPA3, HACE1, HERC6, MSMP, CFAP418, HPS5, LIMK2, LPP, SLX4IP, TIMMDC1, UQCC3, CCT2, COX6B2, ALDH3B1, CEP290, GPS2, ZNF766,
DNAAF19, LAMB4, ANXA7, GIMAP4, NME6, FEM1C, SPATA13, SGK1, SSR1, EOLA2, BAG4, USP16, TGFB1I1, RAB10, ALYREF, KIF20A, CPLANE2, NAPA, TMEM271, UBA6, CASP9, ZFP69B, CAND2, CRISPLD1, TGOLN2,
KIF2A, RBM27, LMBRD2, LIMA1, IPO11, STT3A, ITPKB, LSG1, NANP, ZNF691, MAML1, CARD19, KITLG, RGS1, CEP126, PRPSAP1, TARS2, USP44, DLAT, CACNG2, CASP3, ICAM2, LRRC36, FAM234A, NKIRAS2,
DNAJB2, LETM1, ZNF846, EML3, DBNL, GRHPR, LRRC41, CYS1, PKIA, CAND1, USP1, LRRC63, SLC41A1, TMUB2, RABEPK, NIPSNAP1, VMA12, SCAMP5, ACBD4, ITGB4, ATP5MF, ABHD11, UBE2K, CCDC71, SMPD1,
ACP7, ZNF708, ARF4, KIAA1191, MAOA, ASCC3, PXDC1, ZNF677, PRR7, SLC10A7, ARHGEF40, PARP3, ECSIT, ECH1, METTL2B, ERI2, EIF1AX, IER3, CCDC92, DHRS13, DDB2, FAM76A, INO80C, HOXD12, CDK2AP2,
MISP3, TLR9, LRR1, PIGH, KRABD4, ZC3H11A, GRAMD1A, GCDH, GPATCH4, TRNT1, ERI3, THAP8, RAB30, PLCD3, TMEM248, SMG5, CYFIP2, CDKN2D, RNF144A, IARS1, FGL2, CA6, HYPK, CR2, PLEKHM1,
CEP72, PTPA, ABI1, MTCH2, NDUFS1, NCBP2AS2, TAFAZZIN, SOWAHC, XPO6, MCM3AP, SNTA1, RDH14, EIF2S1, SEMA4C, NT5C3B, PGLYRP2, ARPIN, BAG2, ZFYVE27, SLC41A2, RELB, DENND1C, TRAV1-2, GPD2, RRP15,
XRCC3, CISH, MIS12, ANAPC5, CKLF, ZNF10, PPP6R1, ORAI1, CPNE3, SLFN12, DLST, PLEKHA6, EYA1, TMEM138, SPOCK2, C1QC, SNX2, TSG101, TFAP2A, RBM26, SYCE2, ARHGEF39, FBRS, SRPK1, INTU,
FAM13C, GORASP2, SKP2, DLGAP1, PPP2R5A, CRTC1, PLCG1, ZFPM2, SLC7A7, GIT2, NEFM, ARHGEF16, FCF1, IL16, OLIG1, TPST2, STX18, FLII, RPL26L1, DNAJA2, NUDT7, SETD3, TEX10, BRI3BP, DRC3,
CDIN1, NRSN2, NOL8, ACY1, EXOSC5, OSBPL11, IFI35, ATOX1, ZMYND12, FADS3, REXO2, ZNF408, ZFP57, CSRNP2, SREK1IP1, DUS4L, SLC25A37, AK6, CES3, CMTM3, SLC24A3, RNPS1, PRR11, PPM1J, TSNAX-DISC1,
PXYLP1, MTA3, FCHSD2, LOC730098, ZNF727, ZNF692, PRELID2, METRN, DFFB, ATF1, FHIP1B, RORC, R3HCC1, SLC6A19, RUSC2, GAR1, PDIA6, EPHA3, SHROOM2, MRPS30, INCA1, WDR62, PIGN, SEMA4D, PLEKHA5,
CLTC, TMEM63B, WDR11, NSMCE1, EAF1, FAM3A, PDIA3, TESMIN, MIMS1, ZNF737, MARCHF4, GINS4, RNF14, MRC2, MALRD1, CCDC28B, UBXN7, NDUFA7, ZC3H12A, NICOL1, NLRX1, EIF4G2, NAA80, EFNA4, ZBTB22,
GPR160, ZNF610, DYRK3, ATXN7, KLHL42, CHD3, MICOS10-NBL1, SMC2, NECTIN4, ATP8B4, APMAP, DDOST, ANKRD31, RIN2, SRRM1, SLC9A5, ZNF432, ABCD3, DNAL4, SRBD1, PEX11A, NOS1AP, POLR3K, FASTKD2, WBP2,
EYA3, ZIC1, VPS4B, ZNF780B, P4HB, PLEKHM3, GPR155, HSPA1B, RPL36A, KIF3C, CRACR2B, PLAGL2, COX8A, IFNA2, EXOG, ABCA6, H2BC14, FBXO2, SLC25A46, DRC10, COA5, MEX3C, HYAL2, MOV10L1, LRRC57,
TYROBP, SHISAL1, NHEJ1, ZNF45, PHYKPL, ATAD3B, PPP1R14C, MAGEH1, JAG1, PPP2CA, ZNF451, GTF2A2, C2orf68, OIP5, ZNF641, TSTD3P, EFHD1, ZNF223, HACL2, DHFR, EMD, PICK1, BMERB1, TRADD, TARS1,
HECW2, RPUSD4, CCDC88B, SPACA7, AKAP7, ATP1A4, SOCS1, TSACC, DKFZp434P228, MAMSTR, SDHD, FBXL2, LAGE3, CFAP58, TUBGCP5, CHEK1, ZNF703, SGO1, S100A3, CHERP, MOB1B, UBL4A, CPSF4L, MGARP, RPRD1B,
H6PD, UBE3A, TDRD5, CLSTN3, MVK, SH3BP2, THAP2, LACTB2, DNAJC17, ZNF549, RANGRF, ANKRD13C-DT, ZSCAN12, KIAA1143, HIF1A, SYS1-DBNDD2, PEX16, ZNF35, RB1, TPX2, WFDC3, BCAR1, ADPRM, ZNF550, PHPT1,
CSNK2B, NDUFS3, TOR1AIP1, SLC12A1, IPO9, S100A10, SMARCC2, CLDN11, UBASH3B, POLM, PGAM2, TADA3, HECTD1, USP27X, SLC25A26, MMD, SUGP1, RPS2, SLC1A5, TMED4, NQO1, CCDC18, USP6NL, ZNF500, ZNF524,
CZIB, OSTF1, RHOJ, YIPF5, NOP58, FANCG, DUSP2, ZNF585A, LXN, ITM2C, TAF6L, EFCC1, PTRH1, SPO11, LIN54, ZNF169, TSR2, PPM1K, PAQR3, ODAD3, MYH9, PCDHGB2, ALPK1, WBP11, NIP7,
AMDHD1, KCNG1, FGFBP3, SULT6B1, ELP6, KMT5C, UBTF, CAB39, TMEM108, TBATA, UBIAD1, ADAMTS9, GSDMB, FZD3, KIAA0825, IER3IP1, CNPPD1, TRIM41, AKAP1, RIT1, FBXO3, SPMIP4, FXYD5, TNPO2, KPTN,
CANX, MRPL19, TMEM120B, RPLP1, SFRP1, MTMR1, LPCAT4, ADSS2, GPR153, ANP32A, NDUFV1, ZNF611, GPHN, WHR1, PDRG1, KHSRP, NKTR, PADI2, MAP2K5, MTRF1, RFC2, MANSC1, EIF4H, TFAM, ANXA11,
ZNF681, CSTPP1, RNASEK-C17orf49, TTC38, CUTC, RAB1A, WDR5B, INVS, NOP53, RPS4X, PRTFDC1, IRF2BP1, SLC25A32, RPLP2, RNASEL, KCTD18, RPS6KC1, TIPE1, SLC12A4, GFI1, OSBPL1A, TOX, TCEAL8, ASB4, CYREN,
UBE2Q1, ZNF239, GFOD1, CDC42, LAMP1, ESRRG, RFX6, CASTOR1, SLC25A29, SELENOO, SWAP70, PROK2, CASKIN2, ASAP1, MAPKBP1, NDRG2, STARD5, SHC1, WDR83, MRPL40, BCAS4, SH3GL1, NPPB, RAB11B, SLC36A1,
F8, APP, SKA1, MYLK, RANBP17, PRICKLE1, APLNR, PDXP, MADCAM1, IQCB1, PLK4, TRIP11, CCL27, LRCH3, PPDPFL, SERBP1, COPB1, UQCRQ, POM121L12, RBM33, GTPBP6, STX16-NPEPL1, REXO4, TTC39B, RPUSD1,
STXBP5L, TUBA1A, PKP3, ARHGAP30, SKIC3, UBE2A, AKR1D1, ZBED5, BBX, C2orf76, CYB5R5, RAB6A, KCMF1, WDR5, TUBB6, YIPF6, NDUFA5, ZNF189, ZNF211, PNMA1, P2RX6, CYC1, CEPT1, SLC35E2A, DHCR7,
AP1AR, ZSCAN29, SRGAP3, DYRK1B, CTU2, PRF1, NSUN3, RAB35, CWC25, ACP3, PLEKHA1, RBKS, PPTC7, STOML2, SDF4, IGFBP7, S100A13, NOP16, ARGLU1, ARAF, RSAD2, ARIH2OS, WDHD1, MACROH2A1, ADGRE2,
BLOC1S3, RASGEF1C, ORC4, SLC25A24, CHPF, SCPEP1, LMTK3, LYL1, TAS1R1, BEST3, BARX1, ZDHHC12, CPE, GLRX3, SNRPC, GTF2A1, TMCC2, KLHL3, POU3F2, PACS1, ZNF519, FAM107B, NOPCHAP1, EMC9, SLC25A15,
KDM5B, MCOLN1, TGFBR3, ZUP1, IFNAR2, COXFA4L3, ZNF48, ZSCAN18, ILRUN, PIGZ, CCDC137, VPS35L, SPICE1, NUCB2, RAI14, FAM170B, UFSP1, YTHDC2, RPS5, SOX1, PWWP3A, ZNF443, ODR4, FABP6, VPS52,
ABR, MAP1B, ZBTB35, LRIF1, TUBGCP6, PTPN1, SAT2, QPRT, NEIL2, GPR132, PTDSS1, EPB41L4A, UPF2, GPR107, LIN37, ITSN1, C1QL4, MS4A7, STK24, SON, ITGB7, RAD1, DGKE, ZNF471, TTC13,
C12orf43, SLC29A1, COX6A1, TRAPPC2L, PTDSS2, IMP3, TMEM91, C1GALT1C1, CHURC1, PDZD2, CRABP2, SESN3, ZNF256, C1GALT1, MYO18A, TTLL12, TIAM1, CTBP1, SLC7A10, PHLDA1, TNNI3, RTN4IP1, ZNF726, FBXO36, NFKBIE,
SNX19, PSMD9, PRSS27, COX15, PRKAR2B, CTC1, TMEM115, MMAB, IRAK1, NAV3, SSUH2, USP35, GDF11, C8orf58, MTARC1, PPP1CC, BIN3, CAPN3, SLC2A13, RBM28, PCDHAC1, PDK3, METTL14, CTXN1, GATC,
CMTM2, ANKRD44, NLRC5, TRAPPC1, GAS2, IDE, AKR7A2, ZNF331, PLXNB3, ERI1, DCAF16, MRPS25, TMEM11, MEF2C, GLYR1, RCAN1, LMTK1, ADHFE1, DNAJC19, EMC2, FBXO24, KIAA0930, MRPS34, TPRG1L, GMPR,
FGFR1, AMOT, PRKAA2, MAP4K2, KNL1, SLCO4A1, ZMYM5, TPMT, MFHAS1, TSTD2, ONECUT2, JRK, PCBP2, GABBR2, DNAI3, ALKBH4, ZNF398, MAIP1, ANAPC1, MICU1, NR4A2, EIF3G, PEX10, NR2C1, PDF,
MAST1, DAP, SPIN4, CBX5, HMG20B, PNPLA6, BDH1, COG2, ZNF816, GPR42, NIPBL, NWD1, NUP62, PTPN7, TMEM165, GLUD1, GLS, STARD4, THEM6, EXOC5, NLK, IKZF1, SNRPD3, GALNTL6, WDR89,
DYNLT2, TRAM2, SEPTIN10, KLHDC10, SARAF, HSPE1-MOB4, ACAD11, CNOT12, XKR5, SMKR1, CAPN12, PTGR3, CAPZB, MBD3L1, DZIP1, HEXB, WDR47, DNAAF4, GSK3B, TUBG2, ECT2, TM2D1, C16orf54, BTBD3, ITGB2,
SSBP3, RASIP1, PRNP, RNF6, IFI27L1, RTL10, SNAP29, PLEK, MAPRE2, CNN2, ACSS1, EMC10, GBP4, CAMTA2, NTMT1, CEP57L1, DRC1, HAPLN2, CDC40, GOLT1B, M6PR, TSPYL1, TTC1, MOB3A, RBBP4,
STING1, TSHZ3, MAPK3, INTS5, AIFM1, DNTT, MELK, SLPI, VDAC2, MIPEP, ZBED8, GRB10, SLC25A21, ACVR1B, SPINDOC, SLC43A2, SUCLA2, SDCCAG8, HBP1, PTPRN, HIGD1A, GGCX, ALDH9A1, SLC4A4, MAP2,
DLGAP5, CDCA2, WDR82, ZNF287, RAP2B, F12, PCCB, INO80B-WBP1, VAMP7, HPS3, GPT2, BST1, TMSB10, OCIAD1, RTL8A, SETDB2, UBXN8, SETX, MBLAC1, MYD88, SAE1, INCENP, MDN1, THUMPD2, TNIP1,
MAGI1, SPIN2B, SV2B, MST1, JAML, TCERG1, C11orf68, CLK1, LPCAT1, SCLY, CCDC91, LGR5, SAXO5, MX1, KIF6, IRF8, SLC30A7, ZNF841, PYHIN1, CLUH, ZSWIM4, LRPAP1, AEBP1, ZNF420, RBPJ,
CLBA1, SDAD1, SELL, TRPM3, COMMD5, DYNLL1, GABARAPL1, SRSF6, SLC30A1, FAM227A, FICD, TAGLN3, LAMTOR4, CDH17, PLEKHM2, TMEM230, XPC, ACSM3, PNPLA7, TCTN2, BSCL2, RAB39B, ALDH5A1, IL5, NME1,
SPG7, YBX1, RNF227, HINT2, NCOR2, NRARP, RRS1, LEMD1, CNNM2, PPIL3, SLC2A3, FAM78B, MTHFS, TRIM4, TTC7B, GAL3ST4, DRAM2, GNMT, PSMB4, SCLT1, SMARCC1, ACAD8, FAM187A, RAD54L, RPS7,
RAB7A, CHCHD3, NME4, MB21D2, TGFBRAP1, LAP3, RIPK1, AGAP2, R3HDM2, PSEN1, RNFT1, PCSK7, INTS3, ENSA, ABHD3, C2orf69, FBXW11, PHF12, CENPA, TMIGD2, TMED1, KLHL9, LRRC42, POLR3F, ZNF623,
TUT1, NUP210, OCEL1, SRSF2, RPSA, CHPF2, MAN2A1, ITGA4, ZBTB1, DBF4B, LRRC24, ARMH4, CEP76, LIN7C, DOCK11, VASP, ZNF224, TEX14, ZSCAN1, AHCYL2, CREB3L4, HTT, ZNF233, CLEC12A, PANK1,
C2CD5, DYNLRB1, ATXN2L, CD1A, ORAI3, LSM1, CREBL2, ACE, SH2B1, EPG5, HNRNPUL2-BSCL2, S100A1, UTP6, NTPCR, CDC26, TIMM17A, GNPNAT1, NRBP1, NUDT13, MASTL, EEF2, ANK1, PRRG2, DIAPH1, GRIP1,
ADAMTSL5, SLC25A12, DPH1, CAMK2B, TOLLIP, ELOA, ZNF649, SARNP, IGFL4, MNX1, KIAA1217, OR51J1, CCDC42, GTF2H3, CDC37L1, ZNF717, SDF2, MAP3K9, MOV10, SDE2, MSI2, SNX9, PIGG, ZNF680, RAB8A,
SHMT2, GNE, C2orf15, CEP164, SPG11, OGFOD1, MYCT1, FASTKD4, KARS1, PCDHA10, SLC26A4, FAM53A, CPAP, APEX1, CDC14A, TCEA1, DYNLRB2, ATXN7L3B, SYDE2, NFKB2, ELK4, REPS1, PIK3AP1, MEF2D, GPRASP2,
DENND5B, IGSF11, FZD7, DYNC1I1, PDK4, CDC20, ARF3, RFK, TRPV2, MAT2A, ZBTB48, TMEM200C, MTPN, CDC123, SPINK9, CAMK2N2, APIP, MLKL, KIF20B, GTF2B, SPTBN4, TMEM132D, GPHRA, CYP51A1, IGLV11-55,
ZNF845, RCC1, ADNP2, ASB3, PEX2, FBXO15, FADD, B3GALT4, FAM168B, MTCP1, IFT27, ESPN, SMIM10L2B, MTARC2, ERO1A, MS4A1, ZCCHC2, FKBP3, DCLRE1A, PPP2R5E, SPATC1L, RRP7A, RRBP1, APBA1, COL16A1,
NEURL3, ACOT13, ADAMTS3, SSU72, GK5, HEY2, C6orf52, ENPP2, SULT1A1, SYTL1, C18orf32, TCEAL5, RECQL4, THAP11, SMAD6, BDP1, ACSL3, TESC, SPRED2, SEMA6A, THOC5, TPBG, SGIP1, GZMM, GIT1,
TOE1, TNFRSF21, RALBP1, SMARCAD1, SLC4A1AP, KLF7, TTC23, FARP2, NUDCD3, SAXO4, RBBP8, SYN1, INPP5K, PCID2, MYCL, APOBR, DISP3, CAMK2N1, CENPF, CYB561A3, CPLANE1, PRMT8, ZDBF2, PIGO, ANAPC15,
TMEM231, KDM4A, HCFC2, CNKSR2, NFATC1, PRND, NAGLU, ZNF589, RNGTT, LPAR2, EOGT, ABT1, EBNA1BP2, ANXA6, KATNBL1, SNRNP70, AFAP1, NUDT5, PUSL1, IGSF8, UQCC1, GOLPH3, SLC2A6, EP400, PCIF1,
PMS2, EML2, KIFC2, ATE1, BPIFC, COL6A1, CIBAR1, CDC37, CCDC184, RPS9, GPR161, TRGJP2, COL12A1, ZNF782, ZBTB7B, TMUB1, SYNCRIP, VPS53, TPRN, KIF27, KYAT1, DCTN6, TTC28, PKP1, SYTL3,
POLD1, MED23, DIXDC1, REC8, SULT1A2, NSUN5, SUGCT, WFDC8, AGBL3, RNF144B, JMY, C2orf81, LY6K, OXT, ELOVL4, EMC8, RSBN1, CDCA5, UPRT, C6orf120, WNT10A, HOMER2, OMA1, SMC6, ZNF670-ZNF695,
PIP5K1C, ATP5MJ, SDF2L1, ALKBH5, SH2D5, C8orf33, ZNF696, NUCLEOLIN, PPWD1, CCDC9B, TMED3, SLC16A13, CHFR, NR2F6, GNPDA1, TAPBPL, QSOX1, SNX5, VRTN, DST, CPOX, TBL2, CRYBG2, HOOK3, TMPO,
ARSD, XKR4, MRPL11, ANXA2R, MSL3, TGM6, IFTAP, CAPN2, C6orf47, COQ9, RPGRIP1L, NT5C2, GTF3C1, ZNF337, RNF138, ZFC3H1, PCNP, ADORA1, ATP5MF-PTCD1, MAP9, TPST1, ARRDC4, KLF3, PPP1R16A, HLCS,
YIPF7, CUL4A, EXOC3, TMEM179B, TEN1, JAK1, TMEM71, ADPRS, MRPL13, VEPH1, MYO1C, TACC1, SOST, CFAP410, RSPH14, STAT5B, XRN1, ZFP82, APBB3, DUSP8, SEMA3F, BACH2, BBS2, SAMD9L, NXT1,
SECISBP2, UNC45A, HMMR, PRDM4, CNOT6L, C13orf46, LASP1, CD22, LEMD2, LIME1, RBMX2, INO80E, TTI1, CABIN1, MFN2, BNC2, CLP1, TRMT2B, KIAA0753, ZNF625-ZNF20, MFNG, CBX1, DNAAF11, CFDP1, SMAD2,
SNX10, FMNL1, MROH1, OSBP, ST3GAL5, ADAM33, RGS2, PTMS, ANKRD34A, HSPA2, PRR14L, RPS6, SLC35D4, LUC7L, PYCR3, LONP1, C19orf53, C6orf62, PIAS3, KLHDC8B, ACADS, ETFRF1, UBQLN4, GLS2, RNASE4,
IFT70B, B3GAT3, NOP9, CLIP3, FKTN, CHRAC1, DPM3, PACS2, GPN2, GDPD3, LRRC61, PELP1, TOP1, ZNF664, FHIP2A, NDUFA6, ATMIN, CORO7, NFKBIB, SRA1, CERK, CCDC51, ZNF367, BCL2L2, CGGBP1,
RGS10, EIF2B2, CEP68, NUDCD1, ACVR1C, ZNF684, TBKBP1, METTL26, COQ8A, MRPL53, RPL36AL, DDIT4, NAXE, TRIM9, E2F5, CRELD2, ZC3H3, GCNT2, TBC1D7, IZUMO4, CS, FGD6, RNF168, SYCP2L, ANKS1B,
PRP4K, EIF4E2, CRIP1, HS2ST1, FAM124A, CHD1, MMADHC, EEF1G, TMEM259, CALM3, CIRSR, SH3BGRL3, NYAP1, ECI1, ZKSCAN8, TNPO3, BAZ2B, PTGER4, CENPB, UFSP2, SNAPC5, ZBTB2, RBM12B, SND1, IFT88,
KIF1A, BRINP2, QRSL1, SELENOF, ISG20, COMMD3-BMI1, HMGCL, UBA2, BST2, SLF2, BBLN, XKRX, TNS2, PRSS3, EIF6, ACOT11, TXNDC15, ATP6V1E2, ACYP1, CDKL2, XPO5, FBN1, RPS16, ENDOV, MED17,
CCND1, N4BP2L1, MYO7A, TESPA1, MCM5, PPP1R15A, MAD1L1, GPX4, KIAA1549, AKAP11, USO1, ZNF135, RNF170, ZNF821, ZNF426, BUB1, SDCBP, ASB7, FOXRED1, PPIA, TMEM79, ANP32B, SCMH1, RESF1, PARPBP,
ALKBH3, SPRED1, CDC5L, GARS1, EML6, ADGRL2, DENND2D, COMTD1, RECQL, PCMTD1, PLPP7, HAUS8, EXOSC9, CD5, KBTBD4, FAM171A2, KLF5, KCTD9, NADK2, JAK2, MLLT11, TIMM23B, BEND3, RNF114, TXN2,
PPP2R3C, PEX19, INTS9, NXN, GCN1, TICRR, SNW1, IRAG2, UBE2V2, FBXO9, LIG1, DLG5, CYLD, RCC2, HCN2, BRCC3, CYTL1, ELN, ARFGAP2, YPEL5, ZNF598, TMEM82, NIN, ZNF99, S100A2,
COL9A2, DERL1, CCPG1, IPO8, SERPINB2, CEP192, TRAPPC9, ZNF133, RING1, LSM5, HDAC8, ZNF250, IDH3B, ZNF572, TPH2, BAP1, CCAR1, MEIS2, BTBD9, OAT, CHTOP, RCOR3, MAML3, SPIRE1, ZNF44,
IGLJ5, STX5, MAPK11, CCT3, SBF2, POLRMT, FAR2, TRAV18, DCP1B, ANKRD16, ARHGAP26, TNIK, ASL, PXDNL, PURG, NCALD, C1orf35, SH3GLB2, NOL4L, MOB3B, PHYH, GIPC2, GOLIM4, PTK2B, GLG1,
PTPDC1, NPAS3, LMCD1, CHCHD4, TMX1, SASH3, DCAF6, ACOX3, RGR, LYVE1, CDH24, ZNF77, DNAAF10, SDHAF2, IL7R, KIAA0232, LSM10, TATDN2, USB1, ANO10, FTL, ITPRIP, ZNF207, LSS, SLC16A1,
ABCC1, GPSM3, PEX5L, SEC23IP, EIF2B1, ATAD3A, CHCHD1, ZNF180, MAN2A2, CEP57, PRR14, IGLL5, SMAGP, MGAT5B, JOSD1, HSD11B2, SURF1, ZNF75A, ANKRD7, EPHA10, PPM1F, CEP162, PYROXD2, ATP6V1A, GRSF1,
STOML1, LCLAT1, TMEM64, DMGDH, HS6ST3, ADM, THAP9, PAG1, KLF13, ZNF564, ZDHHC24, TYW5, ZHX1, NDUFAF5, GRID2IP, CALCOCO1, DSE, UNC119, PABPC4L, BICDL1, H2BC21, ISL2, EVPL, GALNT18, GOLGA8B,
HIVEP3, PCBP4, COMMD2, RPS4Y1, LSM4, FNIP1, NDC80, PAK6, MINDY2, RITA1, SH3PXD2B, AKAP17A, RPS17, CRBN, CCL25, ZNF304, KLKB1, GTF3C5, TLCD3B, IGF2R, FOXH1, PDP1, ZNF146, ARMC2, HMGN1,
ALCAM, TAF15, MKLN1, NOM1, CCDC169, PLTP, VAMP1, UQCRH, C1orf232, RBPMS, KDM4D, ZHX3, SCAF4, PPM1M, CNIH4, ZNF33A, RYBP, LYPLAL1, STAP1, H1-2, PAXBP1, BOD1L1, MOSMO, GPATCH11, GID4,
GNAS, TNRC6C, ZFAND6, EHD2, ACBD6, SUSD5, GART, FAM20B, ZNF430, RAB23, OXTR, PHF13, MUTYH, TMEM254, TBC1D9B, DYM, MND1, HADH, UGCG, SMURF1, FAM151B, DMRTA2, EPHA4, RILPL1, REV3L,
RPL6, ARHGAP17, HEBP2, MEMO1, MYO5B, POMT1, GDAP1, DGCR6L, GLTP, C6orf132, CLEC14A, HMBS, CFL1, CRACD, FBXO28, LYRM7, TMEM132A, RBBP6, GPX1, RTP4, BARHL1, LAMA3, WHRN, RPS8, SIPA1L2,
ZNF688, ERF, BORA, ZNF780A, HAUS4, NUDT22, ACBD3, CCDC50, DERA, APOM, UBFD1, MAF1, TMEM94, CHML, NUDT4B, RILPL2, MRPL2, TTC7A, YAF2, OSR2, RNF115, TAF5L, FZD5, UBE2D4, CDK6,
PCM1, HSPA6, SCN7A, MOB2, BBS7, GSR, JMJD6, GPC1, ZBTB20, HEBP1, CFAP91, TRUB2, USP20, BMPR2, URGCP-MRPS24, IFT20, ASH1L, DHX35, AAMDC, PYROXD1, VWA5B2, NYAP2, RPS27, SMCR8, CMTM4,
RLN1, YTHDF2, ZNF512, ZW10, ARL3, RUFY4, PPP1R9B, BHLHE23, S1PR1, MCRIP1, SCN3A, ZNF462, ITGB3BP, SH2D6, GNG11, PRPH, GRK1, MRPS14, LYSMD4, SLC43A1, PET100, NDUFS2, CCDC171, TUFT1, LCA5L,
RUBCN, PARVA, NOC3L, TMEM131, BPNT2, KCNA6, NOD1, PSME1, BTF3, RYK, COPS7B, SPRY2, RNF125, TSPAN5, VPS37A, PPP5D1P, PRPF39, RTN4, USHBP1, LAT, BEST1, DERL2, ZNF843, TMEM205, EP400P1,
MPP1, GLCCI1, MTDH, FASTKD3, TMPRSS13, ATL1, CDC25C, NEDD4L, IQCC, RDH10, EEF1B2, ZNF561, TNNC1, TLL2, FOXD1, ZFP30, GATAD2B, MRPS7, MXD3, SLC9A8, ZFP91, SLC35G1
